Set: SPINT2
Species: Homo sapiens
Database: Enrichr library BioPlex 2017
Set type: proteins that physically interact with the named protein or belong to its complex
Resource: http://bioplex.hms.harvard.edu/

Genes (71):
- ARL6IP6 (ARF like GTPase 6 interacting protein 6)
- ASPHD2 (aspartate beta-hydroxylase domain containing 2)
- ATP12A (ATPase H+/K+ transporting non-gastric alpha2 subunit)
- ATP2A3 (ATPase sarcoplasmic/endoplasmic reticulum Ca2+ transporting 3)
- ATP8B2 (ATPase phospholipid transporting 8B2)
- BAG3 (BAG cochaperone 3)
- CCZ1 (CCZ1 vacuolar protein trafficking and biogenesis associated)
- CHD8 (chromodomain helicase DNA binding protein 8)
- CKAP5 (cytoskeleton associated protein 5)
- CNTNAP1 (contactin associated protein 1)
- CYP51A1 (cytochrome P450 family 51 subfamily A member 1)
- DAGLB (diacylglycerol lipase beta)
- DHRS7 (dehydrogenase/reductase 7)
- DPH1 (diphthamide biosynthesis 1)
- EGFL7 (EGF like domain multiple 7)
- ELF2 (E74 like ETS transcription factor 2)
- ENTREP3 (endosomal transmembrane epsin interactor 3)
- EPHX1 (epoxide hydrolase 1)
- FIRRM (FIGNL1 interacting regulator of recombination and mitosis)
- FNDC3A (fibronectin type III domain containing 3A)
- FNDC3B (fibronectin type III domain containing 3B)
- FRMD5 (FERM domain containing 5)
- GOLGA5 (golgin A5)
- GPN3 (GPN-loop GTPase 3)
- GTPBP3 (GTP binding protein 3, mitochondrial)
- HGFAC (HGF activator)
- IQCB1 (IQ motif containing B1)
- ITPRIPL1 (ITPRIP like 1)
- KIF14 (kinesin family member 14)
- LEMD3 (LEM domain containing 3)
- LIN54 (lin-54 DREAM MuvB core complex component)
- LRIF1 (ligand dependent nuclear receptor interacting factor 1)
- LRP10 (LDL receptor related protein 10)
- LRP12 (LDL receptor related protein 12)
- LSR (lipolysis stimulated lipoprotein receptor)
- MAP7D3 (MAP7 domain containing 3)
- MOSPD2 (motile sperm domain containing 2)
- MTARC1 (mitochondrial amidoxime reducing component 1)
- MZT2B (mitotic spindle organizing protein 2B)
- NFRKB (nuclear factor related to kappaB binding protein)
- NOP9 (NOP9 nucleolar protein)
- NUS1 (NUS1 dehydrodolichyl diphosphate synthase subunit)
- PI4K2B (phosphatidylinositol 4-kinase type 2 beta)
- PKMYT1 (protein kinase, membrane associated tyrosine/threonine 1)
- POM121 (POM121 transmembrane nucleoporin)
- PRR14 (proline rich 14)
- RAB5IF (RAB5 interacting factor)
- RETSAT (retinol saturase)
- RNF13 (ring finger protein 13)
- SCARF2 (scavenger receptor class F member 2)
- SLC27A3 (solute carrier family 27 member 3)
- SLC35F5 (solute carrier family 35 member F5)
- SLC39A10 (solute carrier family 39 member 10)
- SLC39A6 (solute carrier family 39 member 6)
- SPTLC2 (serine palmitoyltransferase long chain base subunit 2)
- TAF6L (TATA-box binding protein associated factor 6 like)
- TBC1D15 (TBC1 domain family member 15)
- TBC1D9B (TBC1 domain family member 9B)
- TEX264 (testis expressed 264, ER-phagy receptor)
- THAP11 (THAP domain containing 11)
- TIGD5 (tigger transposable element derived 5)
- TUBGCP2 (tubulin gamma complex component 2)
- TYW1 (tRNA-yW synthesizing protein 1 homolog)
- UBR3 (ubiquitin protein ligase E3 component n-recognin 3)
- UPK3BL1 (uroplakin 3B like 1)
- USP33 (ubiquitin specific peptidase 33)
- VANGL2 (VANGL planar cell polarity protein 2)
- VRK2 (VRK serine/threonine kinase 2)
- ZDHHC13 (zDHHC palmitoyltransferase 13)
- ZDHHC18 (zDHHC palmitoyltransferase 18)
- ZNF696 (zinc finger protein 696)
